D1 dopamine receptor binding
Macaca mulatta, Gene Ontology annotations

Binding to a D1 dopamine receptor.

Identifier: GO:0031748
Synonyms: D1A dopamine receptor binding
Parent terms: is a dopamine receptor binding
Aspect: molecular function
Evidence codes: IBA biological aspect of ancestor; IEA electronic annotation

Genes annotated directly (3):
- ARRB2 (arrestin beta 2): enables, IBA; IEA
- LOC694289: enables, IEA
- PTGER1 (prostaglandin E receptor 1): enables, IEA
